Organism: Nakaseomyces glabratus CBS 138
Source: Gene Ontology annotations
Aspect: molecular function
Evidence codes: ISM sequence model; ISO sequence orthology

Genes annotated directly (10):
- tN(GUU)1 (tRNA-Asn): enables, ISM PMID:9023104
- tN(GUU)10mt: enables, ISM PMID:9023104; ISO PMID:12527359
- tN(GUU)2 (tRNA-Asn): enables, ISM PMID:9023104
- tN(GUU)3 (tRNA-Asn): enables, ISM PMID:9023104
- tN(GUU)4 (tRNA-Asn): enables, ISM PMID:9023104
- tN(GUU)5 (tRNA-Asn): enables, ISM PMID:9023104
- tN(GUU)6 (tRNA-Asn): enables, ISM PMID:9023104
- tN(GUU)7 (tRNA-Asn): enables, ISM PMID:9023104
- tN(GUU)8 (tRNA-Asn): enables, ISM PMID:9023104
- tN(GUU)9 (tRNA-Asn): enables, ISM PMID:9023104

GO term: AAC codon-amino acid adaptor activity
A triplet codon-amino acid adaptor activity that recognizes an AAC codon.
Identifier: GO:0033442
Parent terms: is a triplet codon-amino acid adaptor activity
